GO term: positive regulation of MAPK cascade
Species: Saccharomyces cerevisiae S288C
Database: Gene Ontology annotations
Description: Any process that activates or increases the frequency, rate or extent of signal transduction mediated by the MAPK cascade.
Identifier: GO:0043410
Synonyms: positive regulation of MAP kinase cascade; positive regulation of MAP kinase kinase kinase cascade; positive regulation of MAPKKK cascade; positive regulation of mitogen activated protein kinase kinase kinase cascade; positive regulation of mitogen-activated protein kinase cascade; positive regulation of mitogen-activated protein kinase kinase kinase cascade
Parent terms: is a regulation of MAPK cascade; is a positive regulation of intracellular signal transduction
Regulates: positively regulates MAPK cascade
Child terms with annotated genes: positive regulation of stress-activated MAPK cascade (4)
Aspect: biological process
Evidence codes: IEA electronic annotation; IMP mutant phenotype

Genes annotated directly (2):
- CDC37 (Hsp90 co-chaperone CDC37): involved in, IMP (part of cellular hyperosmotic response; has input HOG1) PMID:17220467; IMP (part of fungal-type cell wall organization or biogenesis; has input SLT2) PMID:17220467
- MEH1 (Meh1p): involved in, IEA

Further genes annotated to more specific terms (4):
- HOS2 (histone deacetylase HOS2)
- MID2 (Mid2p)
- SIF2 (Sif2p)
- SNT1 (Snt1p)
